TALL-1
Homo sapiens, Harmonizome dataset GDSC Cell Line Gene Expression Profiles

A immortal human bone marrow-derived cell line cell that has the characteristics: Human T-cell line derived from acute lynphblastic leukemia. TKG0251 (Deposited from Tohoku Univ.). (Cell Line Ontology, CLO_0051547)

Set type: cell line
Association: gene-cell line associations by differential expression of gene across cell lines
Measurement: gene expression by microarray

High expression (663):
TTK, EPHB6, ARHGEF7, CDRT4, ZNF280D, EVL, PRMT7, MUTYH, PSMA6, NONO, PTP4A2, HMGN2, DUT, CCND3, RPL27A, DBT, PAXIP1, HMGB1, SCAF4, CD7, USP7, NEIL3, ZNF506, NRF1, CD300A,
H2AZ1, CENPO, INHBC, RNASEH2B, SRSF5, RPL37A, ANP32B, CHI3L2, ELP6, RAD54L, TCF20, SSBP3, GINS1, DCAF1, PRKG2, TCF7, DGKZ, ZNF107, HNRNPUL1, FANCF, CTCF, HMGXB4, ALMS1, PCLAF, AJAP1,
CHMP7, ZNF136, H4C3, STIL, H2AX, CCNA2, ZNF14, SFI1, SLA, ZNF512B, WDHD1, RPS29, SUMO2, FLJ11710, SP3, LIG1, INSIG1, NFATC2IP, RBL2, ADA, PLIN1, MXD3, DYRK1A, ANP32A, FDFT1,
PIDD1, FANCI, HMGB2, H3C2, RAD9A, ZNF444, SH3TC1, CCT8, NPM1, DIDO1, ZMYM2, CHD3, GRK3, GTSE1, CCR8, ZC3HAV1, NOTCH3, PSD4, SRBD1, MAZ, TMCO6, HNRNPD, KLF12, CD3E, CNNM3,
LRCH1, DGCR8, HDAC7, PHF20, TIAM1, MAGOH, TFDP2, MAPRE1, FADS1, SEPTIN6, CENPM, ATP2A3, SIVA1, DENND2D, ARID1A, ZBTB5, EIF3L, MAX, UBOX5, NUSAP1, HNRNPR, UBB, HNRNPA1, SGSM2, CHD1L,
ARHGAP33, TRAC, YY1, CHRNA4, ZNF337, NOL10, SEMA7A, ZAP70, LBR, NUDT7, DCP2, DOT1L, CLSPN, H2AC13, RPS20, HCN4, HMGN1, MTG1, TAS2R8, ZNF451, TRIM28, GIMAP5, KCNQ1DN, RAD21, DNAI2,
CHRM5, FBXO5, NSD2, ZNF767P, ICAM2, BCORL1, ADAM21, NOP53, PGGHG, ZNF137P, AGRP, COL5A3, SEH1L, ZNF587, CFL1, CACNA1F, LCK, ESD, KIFC1, RPS27, RPLP1, JUND, GLRA1, GIMAP6, SEPTIN9,
PDE1B, RPS12, ADGRB2, LSM14B, ORC6, ROCK1, EWSR1, PCNX1, DIP2A, E2F3, CD8A, SRRM2, MRPL52, CD2, IBSP, MTA1, CCDC71, HCFC1, RGS6, CDH9, NUP43, MTHFD1, PMCH, H6PD, KIF2C,
DICER1, SPATA1, ABHD8, NCAPD2, HDAC4, RPS23, MYOM2, GBE1, IRAK1BP1, DSCAM, YWHAB, NIN, GJA4, RS1, KLC2, POLG, PRPF6, CCIN, AVPR1B, NFYC, PDS5B, REPS1, PCNA, INPP5B, GABPB1-IT1,
ADORA2A, CDT1, TMEM39B, RPL10, THOC6, FAM53B, WDR59, RPS21, ADAM29, HIVEP3, SPEN, MTNR1B, TPT1, PRR11, ARHGEF1, FBXW12, SUGP2, EZH1, SH2B1, ZC3H7B, CYP2A7P1, CLEC4A, L2HGDH, SF1, ST7L,
TYMS, FEZF2, DND1, NCAPH2, CD3D, ATP13A1, HUWE1, STMN1, TROAP, KLHL28, FANCG, GIMAP4, USP48, KIF22, SRSF6, SF3A2, SRSF4, BANP, SRRT, INSL6, ROBO2, ZWINT, ATF5, ZNF710, PLA2G4B,
SMC4, ACR, NAA40, MAGEC3, RPL5, RASGRP2, IFNA13, OCM, SUV39H1, OR2S2, ZNF835, CTBP1, MRPL57, ZMYM3, OR7E47P, AKR7A2, MCM7, U2AF2, GEMIN4, LAG3, MORF4L1, SRA1, EDC4, POLD1, PKMYT1,
TBCD, LRCH4, ALDOB, MACROH2A1, FBXO41, LIMS2, CD8B, SUZ12, CCNG2, HAUS2, ZGPAT, OBSCN, ENTPD6, CHERP, AAK1, ZNF701, DYM, GHRHR, ENO1, TAT, FKSG49, DDX17, WDTC1, IQCC, IGLJ3,
ASF1B, RPL28, TBCA, SLC66A2, FBXO40, ADPRH, PRIM2, SET, IGHV1-69, DPY19L1P1, TMA7, NACA2, IFNA21, SLC35E1, BCL11B, IL5, SON, GRIK5, SH2D1A, PGF, CAMK1D, ATP4A, SCUBE3, PSPC1, TLX3,
CD3G, NMBR, SIRPG, SCMH1, SCAPER, CXCR4, NPHP4, PIK3CD, AKT1, TRDMT1, XRCC2, TAF4, DHX15, NOTCH1, CD1A, TUBA1B, PRR14, CD6, NRIP2, MAPK7, SLC1A4, BSDC1, EYA3, MYOC, ATF2,
PURG, PPP6R2, S100PBP, CACNB1, FBXO42, PRORP, MTRF1L, MED12, PIEZO1, MAP2K7, GSK3A, RRM1, ELF2, KNG1, PVRIG, KDM8, RCVRN, P2RX5, CPNE1, N4BP2L1, SEMA4D, LTB, CYP2A13, CHD1, HMMR,
MTMR8, FADS2, ANGPT4, LUC7L3, TOP3A, ADAM5, FEN1, ELOVL4, PDE4C, PLGLA, BIRC5, TTI1, MYH15, ANP32E, NISCH, CTNNBIP1, ZCCHC2, CIT, TRAT1, DVL2, DNAH17, PABPC1, SIN3B, REPIN1, GRK6,
ZNF276, NBEAL2, TESPA1, PIAS1, MASP2, NTAN1, PTPRA, IPCEF1, KDM6B, BICRAL, MCM5, ICE2, FOXP3, RPS4X, LBX1, MYL10, TSKS, MPHOSPH9, GJA10, CHRNG, HNRNPH1, SPN, DBF4B, FBXO24, ZNF236,
MBTD1, ARR3, GTPBP6, HTR1B, MC3R, RPA1, TENT2, FLJ13224, CCR9, POU2F1, ASPN, CEACAM8, VAPA, CSNK1G2, CRYGC, GMFG, CYFIP2, CDADC1, VAMP1, UTY, RPS11, YTHDC1, RPS16, H4C5, KCNAB2,
TSPYL2, AP3S1, NDST2, TTC31, WDR82, LAT, NLGN4X, NUMA1, ZNF446, TBX10, CDK11B, RPIA, EXOSC1, BRF1, MTNR1A, CCL11, ZNF646, TMEM163, CEP57, ABCD4, RPL27, ALOXE3, FANCA, BMP2K, PLIN3,
WRAP53, TOX, NDST3, NIPBL, BTN3A1, BCL9, C8G, TAAR3P, TBC1D5, SEC31B, ACP5, FOXL1, SLC12A7, ZNF81, PHF2, H2AZ2, KCNA3, ACSBG1, MTMR1, CLEC10A, POLR2A, RPL13, ZNF264, HYI, E2F1,
TCP11, ARHGAP19, SNRNP70, INSR, STIM1, ZBTB40, PCDHB17P, PLA2G6, BRCA2, IGFBP2, USP1, ESPL1, YEATS4, OR7A10, P2RY10, SLC7A6, RAD51, RPL39, GYPA, CASKIN2, WWOX, ZNF668, GTF2H4, RPS14, FNTB,
ZNF440, GRAP2, BCL11A, ZBTB3, CAPN11, ZFHX2, PLA2G5, RGS19, AIF1, ICOS, APCS, DPF3, RALY, SUB1, PAICS, RBM17, CFP, MID1IP1, SETD2, ZNF135, LDHC, SSBP2, TBC1D31, DGKA, DEPDC5,
LGMN, GVINP1, RPS15A, H3C3, IL16, CAMLG, CD1C, ARL17A, DCK, CSF1R, FGR, AGAP2, CD248, NFKBIA, RPL23A, DNTT, BMP8A, POLA1, DBH, MCM6, NSMCE2, ABLIM2, USP11, DNAH3, FBXO11,
FBXL12, PATZ1, IKZF1, SGF29, WNT2, GAL3ST4, KHDRBS1, GNAT1, CHRNA10, ARMC6, ZNF134, TCERG1, CROCC, PPIA, LRP5L, TRPC3, SND1-IT1, SRR, FUBP1, ADARB1, CENPQ, JRK, DSCC1, PDS5A, PI4KA,
NUDT15, SREK1IP1, MCPH1, TM6SF2, CHAF1A, HEMK1, ING1, GATAD2A, DHX35, SFPQ, MAPK8IP3, OPA3, BLM, ZBTB22, PSAP, LOC390998, TRAPPC9, SP2, SAC3D1, WSB1, CASZ1, AP1G2, CORT, ATL2, LZTS1,
SLIT1, SLC35E2A, PANK4, CCNF, IGLV2-14, NUFIP1, RNF44, AVPR2, IFNAR2, ELOVL5, FLJ21369, GNAI3, SMARCA4

Low expression (335):
TBC1D4, NFIL3, CSNK1G3, PI4K2A, MAPKAP1, PRKD3, CD63, CSTF2, NCBP2, DCUN1D4, CLIP1, CHMP2A, SAV1, CHPT1, MRPS34, STX3, SMU1, BSG, APH1B, PBX3, ADIPOR1, RPL26L1, PITRM1, DLEU1, MAFF,
ZFAND1, PSMD11, STAM2, LMO4, DYNC2LI1, RNPEP, ATRN, RGS2, NDUFA10, COPZ1, SLC39A7, UGDH, ASL, COTL1, TMED1, TEX2, ITGAV, EXOC1, CLTC, PIP4K2C, EMC3, VCL, TCF25, MRPL40, ZNF322P1,
PPP1R13B, ATP6V1A, ECPAS, HEBP2, SMAD5, GORASP1, ECI1, ATP6V1C1, NECAP1, EVI5, ZNF223, SLC25A13, CLIC4, MTIF2, ACSL1, SLC39A9, SLC25A4, SAR1B, ORMDL2, ASAH1, TFB2M, SCHIP1, ITPRID2, ERCC8, DELE1,
GYG1, ACP2, PKP4, ITPKC, GATC, GGH, CNIH4, CD151, COPB2, KPNA4, TRIM32, MED21, CDC50A, MPST, CEP170B, IGF2BP3, PPFIBP2, GNG12, MAP3K5, TBK1, DLX4, CD59, UBE2E3, ERGIC2, TAF12,
LRRC59, PLA2G12A, CDK7, ENDOG, MEST, HDAC5, CRYZ, SPHAR, TSLIG3A, ETFA, ARMC7, STX5, TARS1, CAST, DDX1, PPP1R3D, NKX3-1, POM121, UBE2D4, GDE1, HOXC4, PRDX4, VDR, RHOB, ALCAM,
CNN2, COQ9, FBXO28, ACBD3, LRP6, RNF25, ANXA5, LAPTM4A, INPP1, PTTG1IP, ABHD4, TMEM132A, GLRX2, KCTD3, CCPG1, ESRRA, B9D1, ZNF34, FNDC3B, GNA11, HSD17B12, AHNAK, DNAJC7, NFKBIE, S100A10,
CTNNA1, DUSP5, BLZF1, SEPTIN10, HSPA5, GOT1, TCTA, TIMM17A, PSMB5, ACOT11, GEMIN6, STX7, FUCA1, WASHC5, GHITM, MRPL13, PHB1, ARSB, CEBPD, PLXNB2, FER, TMEM51, TFG, SARS1, SSB,
ADCY9, SH3GLB1, STRAP, PPP2R5B, PSMC3, KDELR2, GPN1, MRPS12, PWP2, ARPC1A, SLC4A1AP, PSMD1, MARS1, CYB5R1, CRAT, IMPACT, STIP1, BLVRB, CYB561, NDUFB5, DHCR24, TMEM62, DOLK, CPD, RAB40B,
QSOX1, HADHB, S100A13, P4HTM, TOM1L1, COMMD3, YIPF5, CCT4, CTPS2, PPP1R7, AACS, CETN2, APOOL, CDKN1A, NIT2, MRPL58, TNS3, ACYP2, NR2F2, YKT6, GRB10, LRFN3, LHFPL2, NR1H3, SNX19,
NT5DC3, SLC61A1, DYNLRB1, PRNP, SGSH, PSMD8, COPS7A, CAPNS1, NME1, AK1, PFN2, MYO6, PLAUR, BCL3, BCL2L13, IARS2, HOXB5, L3MBTL1, CYP3A43, RALB, SNX24, TGFBR3, HEXB, SPATA20, ST7,
SEMA4C, DHRS7, LAMC1, KRT8P12, CMAS, UNC50, TSPAN13, MMRN2, MRPL15, RWDD2A, CLTA, ALDH3A2, H2BC10, MECR, GNPAT, LPGAT1, FBXO3, IGSF3, SC5D, GABARAPL2, WWC2, ZFYVE9, CCT5, OSBPL1A, HSPA4L,
PARL, NUDT21, AOC2, GOLGB1, SLC19A2, BUD31, EIF4G1, ROGDI, FZD7, COPG1, STXBP1, VWA5A, ITGB1BP1, ARHGEF12, BBC3, ARF4, ZNF230, RARS1, SIX2, MARCKS, HOMER1, CDC42EP4, DNM1L, CNBP, ABI3BP,
FPGT, CHMP5, TCEAL9, SENP2, MRPL17, HSP90B1, GLT8D1, SRC, ATPAF2, SLC50A1, DHRS7B, TEAD1, TWF1, TOR1A, DYNC1LI2, MRPL3, SLC35A2, CAMSAP2, TOMM20, CD55, GAS6, TAF1A, UEVLD, KIF1B, ATP9A,
SMARCA1, UBE4A, ARHGEF11, ADM, KLHL18, RRP12, WDR73, KANK2, PLOD3, FBXL8
